pharyngeal arch 3 skeleton
Danio rerio, Alliance of Genome Resources curated wild-type expression

Anatomical cluster made up of skeletal and cartilaginous elements of the third pharyngeal arch, also called first  gill or branchial arch.

Identifier: ZFA:0001228
Synonyms: branchial arch 1 skeleton; gill arch 1 skeleton; visceral arch 3 skeleton
Parent terms: is a anatomical entity; is a anatomical cluster; part of pharyngeal arch 3-7 skeleton; part of pharyngeal arch 3
Child terms with annotated genes: ceratobranchial 1 cartilage (7)
Aspect: zebrafish anatomy

Genes expressed here (10):
- etv5b (ETS variant transcription factor 5b): (Segmentation:14-19 somites, RNA in situ) PMID:14651935; (Pharyngula:Prim-5, RNA in situ) PMID:14651935
- gcm2 (GCM transcription factor 2): (Hatching:Pec-fin, RNA in situ) PMID:15327784; (Hatching:Long-pec, RNA in situ) PMID:15327784; 2 more
- fstb (follistatin b): (Hatching:Long-pec, RNA in situ) PMID:16890217
- dlx2a (distal-less homeobox 2a): (Pharyngula:Prim-25, RNA in situ) PMID:15932752; (Segmentation:20-25 somites, RNA in situ) PMID:14651935; 5 more
- dlx5a (distal-less homeobox 5a): (Pharyngula:Prim-25, RNA in situ) PMID:20431122
- sox9a (SRY-box transcription factor 9a): (Larval:Protruding-mouth, RNA in situ) PMID:30643696
- hdac4 (histone deacetylase 4): (Larval:Protruding-mouth, RNA in situ) PMID:30643696
- hand2 (heart and neural crest derivatives expressed 2): (Pharyngula:Prim-25, RNA in situ) PMID:16344459
- ihhb (Indian hedgehog signaling molecule b): (Larval:Day 6, RNA in situ) PMID:16292774
- dlx3b (distal-less homeobox 3b): (Pharyngula:Prim-25, RNA in situ) PMID:20431122

Further genes annotated to more specific terms (5):
adarb1a, brpf1, eif3ea, gnav1, runx2b
